Set: 11,12,15-THETA
Species: Homo sapiens
Database: Harmonizome dataset HMDB Metabolites of Enzymes
Description: A hydroxy fatty acid that has formula C20H34O5. (Chemical Entities of Biological Interest Ontology, CHEBI_34128)
Link: http://www.hmdb.ca/metabolites/HMDB04684
Set type: metabolite
Association: protein-metabolite associations by manual literature curation
Measurement: association by literature curation

Genes (24):
CYP2C18, CYP4B1, CYP1A2, CYP2A13, CYP19A1, CYP4Z1, CYP3A7, CYP2D6, CYP2C19, CYP1B1, CYP2C8, CYP3A5, CYP3A4, CYP2C9, CYP4X1, CYP2B6, CYP2F1, CYP2E1, CYP2S1, CYP3A43, CYP2A6, CYP1A1, CYP2A7, CYP2J2
